RCK2
Saccharomyces cerevisiae, YeastEnrichr library PPI Hubs BioGRID 2018

Set type: interaction partners of the named gene

Genes (83):
ACK1, ADD37, AGE2, AIM3, ALD6, APN1, ASP1, ATG11, ATP4, AVO2, BBC1, CAJ1, CAM1, CCR4, CDC14, CDC42, CDC53, CKA2, DHH1, FAL1, FET4, FPK1, FPY1, FRA1, GLO3,
GPH1, HIS3, HOG1, HSP42, IPL1, IRC6, IRC8, KAR2, KKQ8, LYS2, MLF3, MMS22, MSS4, MYO2, NAB2, NOT3, NVJ2, PDE2, PIK1, PIL1, PLM2, PRP19, RAD53, RCK2, RGD1,
RHO1, ROD1, ROG3, RPA12, RPL31B, RPN11, RPN2, RPN8, RPN9, RPT3, RRM3, RSP5, RTN1, SEC2, SIT4, SLA1, SLM1, SLM2, SPC110, SRO9, SSA2, STB3, TRS65, TSA1, UBP14,
VCX1, VHS2, VPS41, YHR131C, YLR257W, YNL284C-A, YPL150W, ZRC1
